hereditary spherocytosis type 1
Danio rerio, Alliance of Genome Resources disease annotations

A hereditary spherocytosis that has material basis in an autosomal dominant mutation of the ANK1 gene on chromosome 8p11.21.

Identifier: DOID:0110916
Synonyms: ANK1-RELATED CONDITION; ANK1-RELATED DISORDERS; hereditary spherocytosis 1; HS1; SPH; SPH1
Parent terms: is a autosomal dominant disease; is a autosomal recessive disease; is a hereditary spherocytosis
Evidence codes: IEA electronic annotation

Associated genes (3):
- add2 (adducin 2 (beta)): implicated via orthology, IEA based on Add2 (Mmu)
- ank1a (ankyrin 1, erythrocytic a): implicated via orthology, IEA based on ANK1 (Hsa), Ank1 (Mmu)
- ank1b (ankyrin 1, erythrocytic b): implicated via orthology, IEA based on ANK1 (Hsa), Ank1 (Mmu)
